PMC12229934-ab-24-0809-Supplementary-2.pdf-15-MYSM1_MYSM1
Homo sapiens, Harmonizome dataset Rummagene Transcription Factor Associations 2026

Study: PMC12229934
Set type: transcription factor
Association: gene-transcription factor associations from automated text-mining of biomedical literature
Measurement: association by text-mining

Genes (40):
ACAD11 ADAM10 AGPAT5 AP4E1 ATP2C1 CENPC CRYBG3 DMAC2L ESCO1 FAR1 GRPEL1 GUF1 HAUS3 HSPA13 ITSN2 LRPPRC MAPK9 MLLT10 MTDH NCKAP1 NOSTRIN OBI1 PAK1IP1 PHF20L1 RBM7
SAMD15 SAMTOR SCFD1 SENP5 SHOC2 SMCHD1 TBL1XR1 TENT2 TFAM TH THAP12 TMEM69 ZFX ZNF354A ZNF484
